GO term: G protein-coupled receptor activity
Species: Danio rerio
Database: Gene Ontology annotations
Description: Combining with an extracellular signal and transmitting the signal across the membrane by activating an associated G-protein; promotes the exchange of GDP for GTP on the alpha subunit of a heterotrimeric G-protein complex.
Identifier: GO:0004930
Synonyms: G protein coupled receptor activity; G protein linked receptor activity; G-protein coupled receptor activity; G-protein linked receptor activity; GPCR activity; ligand-dependent GPCR activity
Parent terms: is a transmembrane signaling receptor activity
Child terms with annotated genes: G protein-coupled adenosine receptor activity (5); growth hormone secretagogue receptor activity (2); G protein-coupled chemoattractant receptor activity (30); icosanoid receptor activity (10); G protein-coupled GABA receptor activity (4); gonadotropin-releasing hormone receptor activity (4); G protein-coupled opioid receptor activity (6); parathyroid hormone receptor activity (2); platelet activating factor receptor activity (1); thyrotropin-releasing hormone receptor activity (3); vasoactive intestinal polypeptide receptor activity (4); G protein-coupled photoreceptor activity (11); G protein-coupled amine receptor activity (92); melatonin receptor activity (6); G protein-coupled peptide receptor activity (89); corticotrophin-releasing factor receptor activity (2); pheromone receptor activity (2); gastric inhibitory peptide receptor activity (3); melanin-concentrating hormone receptor activity (2); prosaposin receptor activity (2); G protein-coupled estrogen receptor activity (1); G protein-coupled bile acid receptor activity (1); G protein-coupled purinergic nucleotide receptor activity (9); bioactive lipid receptor activity (10); G protein-coupled pyrimidinergic nucleotide receptor activity (2); G protein-coupled glutamate receptor activity (4); G protein-coupled neurotransmitter receptor activity (9); G protein-coupled receptor activity involved in regulation of postsynaptic membrane potential (2)
Aspect: molecular function
Evidence codes: IBA biological aspect of ancestor; IDA direct assay; IEA electronic annotation; IMP mutant phenotype; ISS sequence or structural similarity

Genes annotated directly (17):
- adcyap1r1a (ADCYAP receptor type Ia): enables, IEA; ISS PMID:15713535
- adgrg6 (adhesion G protein-coupled receptor G6): enables, IMP PMID:19745155; IDA PMID:25118328; IEA; IBA
- adgrv1 (adhesion G protein-coupled receptor V1): enables, IEA; ISS; IBA
- gpr161a (G protein-coupled receptor 161a): enables, IEA; ISS; IBA
- gpr183a (G protein-coupled receptor 183a): enables, IEA; ISS; IBA
- gpr34a (G protein-coupled receptor 34a): enables, IDA PMID:12835326; IEA
- gpr34b (G protein-coupled receptor 34b): enables, IDA PMID:12835326; IEA
- gpr34l (G protein-coupled receptor 34 like): enables, IDA PMID:12835326; IEA; IBA
- gpr4 (G protein-coupled receptor 4): enables, IDA PMID:28270026; IDA (part of adenylate cyclase-activating G protein-coupled receptor signaling pathway; part of cellular response to acidic pH) PMID:39799123; IEA; IBA
- gpr68 (G protein-coupled receptor 68): enables, IDA PMID:28270026; IEA
- ltb4r2a (leukotriene B4 receptor 2a): enables, IDA PMID:25738285; IEA
- ltb4r2b (leukotriene B4 receptor 2b): enables, IDA PMID:25738285; IEA
- npy2r (neuropeptide Y receptor Y2): enables, IEA; ISS PMID:14743318
- qrfprb (pyroglutamylated RFamide peptide receptor b): enables, IDA (occurs in plasma membrane) PMID:32470519; IEA; IBA
- slc39a9 (solute carrier family 39 member 9): enables, ISS
- smo (smoothened, frizzled class receptor): enables, ISS
- vipr1b (vasoactive intestinal peptide receptor 1b): enables, IEA; ISS PMID:15713535

Genes annotated directly: enables, IEA (504):
ackr3a, ackr4a, ackr4b, adgra1a, adgra1b, adgra3, adgrb2, adgrd1, adgre11, adgre13, adgre5a, adgre9, adgrf6, adgrf8, adgrg1, adgrg11, adgrg2a, adgrg3, adgrg4a, adgrl1a, adgrl1b, adgrl2a, adgrl2b.1, adgrl3.1, adora1a,
adora1b, adora3a.1, adora3a.2, adorb1a, adra1aa, adra1ab, adra1ba, adra1d, adra2a, adra2c, adra2da, adra2db, adrb2b, adrb3a, adrb3b, agtr1a, agtr1b, aplnr2, aplnra, aplnrb, avpr2aa, avpr2ab, avpr2b.1, bdkrb1, bdkrb2,
c3ar1, calcr, calcrl2, calcrlb, casr, cckar, cckbrb, ccr10, ccr11.1, ccr12a, ccr12b.1, ccr12b.2, ccr2, ccr6a, ccr6b, ccr8.1, ccr8.2, ccr9a, ccr9b, celsr1a, celsr1b, celsr3, chrm1a, chrm2b, chrm3a,
chrm3b, chrm4a, chrm4b, chrm5a, chrm5b, crhr1, crhr2, cxcr1, cxcr2, cxcr3.1, cxcr3.2, cxcr3.3, cxcr5, cysltr2a, cysltr2b, cysltr3, drd2l, drd4-rs, drd5a, drd6b, ednrab, ednrba, ednrbb, f2r2.1, f2r2.2,
f2rl1.1, gabbr1a, gabbr1b, gabbr2, galr1a, galr1b, galr2b, gcgra, gcgrb, ghrhrb, ghsra, ghsrb, gipr, glp2r, gnrhr1, gnrhr3, gnrhr4, gpbar1, gpr101, gpr132a, gpr132b, gpr139, gpr142, gpr143, gpr151,
gpr153, gpr156, gpr158a, gpr158b, gpr17, gpr171, gpr173, gpr176, gpr179, gpr25, gpr26, gpr31, gpr35b, gpr37a, gpr37b, gpr37l1a, gpr37l1b, gpr39, gpr52, gpr55a, gpr61l, gpr65, gpr75, gpr78a, gpr83,
gpr84, gprc5ba, gprc5bb, grm1a, grm1b, grm2a, grm5a, grm6b, grpr, hcar1-3, hcar2, hrh2a, htr1aa, htr1fa, htr1fb, htr2aa, htr2ab, htr2cl1, htr2cl2, htr4, htr5aa, htr6, htr7a, htr7b, htr7c,
htr7d, lgr6, lpar4, lpar6b, mc3r, mc4r, mc5ra, mc5rb, mlnr, mtnr1ab, mtnr1al, mtnr1c, nmbr, nmur1a, nmur1b, nmur3, npbwr2a, npffr1l3, npy1r, npy2rl, npy8ar, ntsr1, olfce2, olfcg7, olfcn1,
olfcq16, olfcq20, olfcq6, olfcq8, olfcv1, olfcw1, olfcx2, olfcx3, opn1lw1, opn1lw2, opn1mw1, opn1mw2, opn1mw3, opn1mw4, opn1sw2, opn4.1, opn4a, opn4xa, opn4xb, opn7a, opn7b, opn7d, oprd1a, oprk1, oprl1,
oprm1, or109-6, or113-4, or137-8, or137-9, or21.49, or30bt1, or30bt3, or30bt5, or30bu1, or30bw1, or30bx1, or30by1, or30by2, or40a1, or41a1, or41a2, or41a3, or42a1, or42a2, or42a4, or42a5, or42a6, or42a7, or42a8,
or42a9, or42b1, or42b2, or42c1, or42d1, or42d2, or42d3, or42e2, or42e3, or55a1, or55a2, or55a3, or55a4, or55c1, or55d1, or60a1, or61a1, or61b1, or61c1, or61c2, or61c3, or62a1, or62a2, or62a3, or62b1,
or62b2, or62b3, or62b4, or62b5, or62c1, or62c2, or62c4, or62c5, or62c6, or63b1, or63b2, or63h1, or64a1, or64b1, or64b3, or64b4, or64c1, or64d1, or64e1, or64f1, or64g1, or64g2, or6at1, or70a11, or70a13,
or70a14, or70a15, or70a16, or70a3, or70a4, or70a5, or70a7, or70a8, or70b1, or71aq1, or71aq2, or71ar1, or71as1, or71as2, or71at1, or80a1, or80a10, or80a11, or80a13, or80a2, or80a3, or80a4, or80a5, or80a6, or80a7,
or80a8, or80a9, or90a1, or90b1, or90b2, or90d1, or90d2, or90d3, or90e2, or90g2, or90h1, or90h3, or90h4, or90j1, or91a1, or91a2, or91a3, or92a1, or92a2, or92a3, or92a4, or92a7, or93a1, or93a2, or93a5,
or93a6, or93a7, or93a8, or93a9, or94a1, or95a1, ora2, ora3.1, ora4, ora5, ora6, oxgr1a.2, oxgr1a.3, oxtra, oxtrb, p2ry1, p2ry11, p2ry13, p2ry2.1, p2ry2.2, p2ry2.3, p2ry6, parietopsin, ptafr, ptger1c,
ptger2b, ptger3, ptger4a, ptger4b, ptgfr, ptgir, pth2ra, pth2rb, rho, rhol, rrh, rxfp1, rxfp2a, rxfp2b, rxfp2l, rxfp3.2a, rxfp3.2b, rxfp3.3a1, rxfp3.3a2, rxfp3.3a3, rxfp3.3b, s1pr1, s1pr2, si:cabz01093077.1, si:ch211-119o8.4,
si:ch211-132p1.2, si:ch211-137j23.9, si:ch211-139n6.11, si:ch211-207g17.3, si:ch211-213o11.11, si:ch211-238p8.31, si:ch211-238p8.35, si:ch73-160i9.2, si:dkey-100n23.5, si:dkey-163m14.2, si:dkey-163m14.6, si:dkey-165a24.9, si:dkey-211g8.9, si:dkey-216e24.9, si:dkey-246e3.4, si:dkey-247m21.3, si:dkey-63b1.1, si:dkey-6n21.13, si:dkey-83h2.2, si:dkey-92k1.9, si:dkey-9i23.8, sstr1a, sstr1b, sstr2a, sstr2b,
sstr3b, sstr5, taar10, taar10a, taar10b, taar10c, taar10d, taar12a, taar12c, taar12e, taar12g, taar12h, taar12i, taar12j, taar12m, taar13b, taar13c, taar14a, taar14b, taar14d, taar14e, taar14f, taar14g, taar14h, taar14i,
taar14j, taar14l, taar15, taar16f, taar16g, taar19a, taar19b, taar19c, taar19d, taar19e, taar19g, taar19h, taar19j, taar19l, taar19m, taar19n, taar19o, taar19p, taar19q, taar19r, taar19s, taar19u, taar1b, taar20b, taar20c1,
taar20i, taar20j, taar20o, taar20q, taar20r, taar20t, taar20u, taar20v, taar20w, tacr2, tas2r201.1, tas2r202, tas2r203, tas2r3, tmtopsb, trhr2, trhra, trhrb, uts2r1, uts2r3, uts2r4, uts2r5, valopb, vipr1a, xcr1a.1,
xcr1b.1, xcr1b.3, zgc:194202, zgc:194312

Genes annotated directly: enables, IEA; IBA (119):
- adgrb1a (adhesion G protein-coupled receptor B1a)
- adgrb3 (adhesion G protein-coupled receptor B3)
- adgrd2 (adhesion G protein-coupled receptor D2)
- adgre10 (adhesion G protein-coupled receptor E10)
- adgre14 (adhesion G protein-coupled receptor E14)
- adgre15 (adhesion G protein-coupled receptor E15)
- adgre5b.1 (adhesion G protein-coupled receptor E5b, duplicate 1)
- adgre5b.2 (adhesion G protein-coupled receptor E5b, duplicate 2)
- adgre5b.3 (adhesion G protein-coupled receptor E5b, duplicate 3)
- adgrf3a (adhesion G protein-coupled receptor F3a)
- adgrf3b (adhesion G protein-coupled receptor F3b)
- adgrg4b (adhesion G protein-coupled receptor G4b)
- adgrl4 (adhesion G protein-coupled receptor L4)
- c5ar1 (complement C5a receptor 1)
- cckbra (cholecystokinin B receptor a)
- cmklr1l1 (chemokine-like receptor 1 like 1)
- cmklr2 (chemerin chemokine-like receptor 2)
- cmklrl2 (chemokine-like receptor 1 like 2)
- drd1a (dopamine receptor D1a)
- drd3 (dopamine receptor D3)
- drd4a (dopamine receptor D4a)
- drd5b
- drd7 (dopamine receptor D7)
- f2rl1.2 (F2R like trypsin receptor 1, tandem duplicate 2)
- f2rl2 (coagulation factor II thrombin receptor like 2)
- fpr1 (formyl peptide receptor 1)
- galr2a (galanin receptor 2a)
- gper1 (G protein-coupled estrogen receptor 1)
- gpr135 (G protein-coupled receptor 135)
- gpr174 (G protein-coupled receptor 174)
- gpr18 (G protein-coupled receptor 18)
- gpr183b (G protein-coupled receptor 183b)
- gpr184 (G protein-coupled receptor 184)
- gpr20 (G protein-coupled receptor 20)
- gpr22a (G protein-coupled receptor 22a)
- gpr22b (G protein-coupled receptor 22b)
- gpr35.2 (G protein-coupled receptor 35, tandem duplicate 2)
- gpr45 (G protein-coupled receptor 45)
- gpr55bp
- gpr61 (G protein-coupled receptor 61)
- gpr63 (G protein-coupled receptor 63)
- gpr78b (G protein-coupled receptor 78b)
- gpr85 (G protein-coupled receptor 85)
- gprc6a (G protein-coupled receptor, class C, group 6, member A)
- lpar2b (lysophosphatidic acid receptor 2b)
- mc2r (melanocortin 2 receptor)
- mchr1a (melanin-concentrating hormone receptor 1a)
- mchr1b (melanin-concentrating hormone receptor 1b)
- mchr2a (melanin concentrating hormone receptor 2a)
- mchr2b (melanin concentrating hormone receptor 2b)
- mtnr1aa (melatonin receptor 1A a)
- mtnr1ba (melatonin receptor type 1Ba)
- mtnr1bb (melatonin receptor 1Bb)
- npbwr2b (neuropeptides B/W receptor 2b)
- npffr2a (neuropeptide FF receptor 2a)
- olfcb1 (olfactory receptor C family, b1)
- olfcd1 (olfactory receptor C family, d1)
- olfcd2 (olfactory receptor C family, d2)
- olfcd3 (olfactory receptor C family, d3)
- olfcg1 (olfactory receptor C family, g1)
- olfcg12 (olfactory receptor C family, g12)
- olfcg2 (olfactory receptor C family, g2)
- olfcg3 (olfactory receptor C family, g3)
- olfcg4 (olfactory receptor C family, g4)
- olfcg5 (olfactory receptor C family, g5)
- olfcg6 (olfactory receptor C family, g6)
- olfcg8 (olfactory receptor C family, g8)
- olfcg9 (olfactory receptor C family, g9)
- olfch1 (olfactory receptor C family, h1)
- olfcj1 (olfactory receptor C family, j1)
- olfck1 (olfactory receptor C family, k1)
- olfck2 (olfactory receptor C family, k2)
- olfck3 (olfactory receptor C family, k3)
- olfcq1 (olfactory receptor C family, q1)
- olfcq10 (olfactory receptor C family, q10)
- olfcq11 (olfactory receptor C family, q11)
- olfcq12 (olfactory receptor C family, q12)
- olfcq13 (olfactory receptor C family, q13)
- olfcq14 (olfactory receptor C family, q14)
- olfcq15 (olfactory receptor C family, q15)
- olfcq17 (olfactory receptor C family, q17)
- olfcq18 (olfactory receptor C family, q18)
- olfcq19 (olfactory receptor C family, q19)
- olfcq2 (olfactory receptor C family, q2)
- olfcq3 (olfactory receptor C family, q3)
- olfcq4 (olfactory receptor C family, q4)
- olfcq5 (olfactory receptor C family, q5)
- olfcq9 (olfactory receptor C family, q9)
- olfcr1 (olfactory receptor C family, r1)
- olfcs1 (olfactory receptor C family, s1)
- olfcs2 (olfactory receptor C family, s2)
- olfcu1 (olfactory receptor C family, u1)
- olfcv3 (olfactory receptor C family, v3)
- olfcx1 (olfactory receptor C family, x1)
- p2ry8 (P2Y receptor family member 8)
- s1pr3a (sphingosine-1-phosphate receptor 3a)
- s1pr3b (sphingosine-1-phosphate receptor 3b)
- s1pr4 (sphingosine-1-phosphate receptor 4)
- s1pr5a (sphingosine-1-phosphate receptor 5a)
- si:ch211-171h4.6 (si:ch211-171h4.6)
- si:ch211-231m23.4 (si:ch211-231m23.4)
- si:ch73-160i9.1 (si:ch73-160i9.1)
- si:ch73-160i9.3 (si:ch73-160i9.3)
- si:ch73-90p23.1 (si:ch73-90p23.1)
- si:dkey-117a8.1 (si:dkey-117a8.1)
- si:dkey-211g8.1 (si:dkey-211g8.1)
- si:dkey-211g8.6 (si:dkey-211g8.6)
- si:dkey-3k24.8 (si:dkey-3k24.8)
- si:dkey-42l23.2 (si:dkey-42l23.2)
- si:dkey-42l23.4 (si:dkey-42l23.4)
- si:dkey-42l23.5 (si:dkey-42l23.5)
- si:dkey-42l23.7 (si:dkey-42l23.7)
- si:dkey-96n2.3 (si:dkey-96n2.3)
- sstr3a (somatostatin receptor 3a)
- taar19t (trace amine associated receptor 19t)
- vmn2r1 (vomeronasal 2, receptor 1)
- zmp:0000000801 (zmp:0000000801)
- zmp:0000001069 (zmp:0000001069)
- zmp:0000001084 (zmp:0000001084)

Genes annotated directly: enables, IBA (4):
- tm2d1 (TM2 domain containing 1)
- tm2d2 (TM2 domain containing 2)
- tmem116 (transmembrane protein 116)
- tpra1 (transmembrane protein, adipocyte asscociated 1)

Shown not to apply (1):
- lgr4 (leucine rich repeat containing G protein-coupled receptor 4): enables, ISS

Further genes annotated to more specific terms (4):
gal, kctd12b, mrap, ora1
